Juxtaglomerular tumor
Homo sapiens, DisGeNET, all sources

UMLS: C0334331
Class: Neoplastic Process

Score below 0.1, mostly text-mined (6):
- REN (renin)
- AGTR1 (angiotensin II receptor type 1)
- CCND1 (cyclin D1)
- ACE (angiotensin I converting enzyme)
- TFE3 (transcription factor binding to IGHM enhancer 3)
- VEGFA (vascular endothelial growth factor A)
